polypeptide N-acetylgalactosaminyltransferase activity
Rattus norvegicus, Gene Ontology annotations

Catalysis of the reaction: UDP-N-acetyl-D-galactosamine + polypeptide = UDP + N-acetyl-D-galactosaminyl-polypeptide. This reaction is the modification of serine or threonine residues in polypeptide chains by the transfer of a N-acetylgalactose from UDP-N-acetylgalactose to the hydroxyl group of the amino acid; it is the first step in O-glycan biosynthesis.

Identifier: GO:0004653
Parent terms: is a acetylgalactosaminyltransferase activity; is a catalytic activity, acting on a protein
Aspect: molecular function
Evidence codes: IBA biological aspect of ancestor; IDA direct assay; IEA electronic annotation; IMP mutant phenotype; ISO sequence orthology; ISS sequence or structural similarity

Genes annotated directly (7):
- Galnt1 (polypeptide N-acetylgalactosaminyltransferase 1): enables, IDA PMID:12199709; IMP PMID:12364335; IEA; ISS; 2 more
- Galnt11 (polypeptide N-acetylgalactosaminyltransferase 11): enables, IEA; ISS; IBA; ISO
- Galnt14 (polypeptide N-acetylgalactosaminyltransferase 14): enables, IEA
- Galnt18 (polypeptide N-acetylgalactosaminyltransferase 18): enables, IBA; IEA; ISO
- Galnt2 (polypeptide N-acetylgalactosaminyltransferase 2): enables, IEA; ISO
- Galnt3 (polypeptide N-acetylgalactosaminyltransferase 3): enables, IEA; ISO
- Galnt4 (polypeptide N-acetylgalactosaminyltransferase 4): enables, IEA; ISO

Genes annotated directly: enables, IEA; IBA; ISO (7):
- Galnt16 (polypeptide N-acetylgalactosaminyltransferase 16)
- Galnt7 (polypeptide N-acetylgalactosaminyltransferase 7)
- Galntl6 (polypeptide N-acetylgalactosaminyltransferase-like 6)
- Galnt5 (polypeptide N-acetylgalactosaminyltransferase 5)
- Galnt10 (polypeptide N-acetylgalactosaminyltransferase 10)
- Galnt13 (polypeptide N-acetylgalactosaminyltransferase 13)
- Galnt6 (polypeptide N-acetylgalactosaminyltransferase 6)

Genes annotated directly: enables, IEA; IBA (4):
- Galnt9 (polypeptide N-acetylgalactosaminyltransferase 9)
- Galnt17 (polypeptide N-acetylgalactosaminyltransferase 17)
- Galnt15 (polypeptide N-acetylgalactosaminyltransferase 15)
- Galnt12 (polypeptide N-acetylgalactosaminyltransferase 12)
